RBMXL2 (Homo sapiens): relations recorded in curated interaction databases

RBMXL2 interacts with ANLN (BioGRID) [PMID 31586073]; ARIH2 (BioGRID) [PMID 31253590]; BRD7 (BioGRID) [PMID 30940648]; BTRC (BioGRID) [PMID 25900982]; CAND1 (IntAct/BioGRID) [PMID 21145461]; CDK1 (IntAct/BioGRID) [PMID 29128334]; CHMP4C (BioGRID) [PMID 31586073]; CIT (BioGRID) [PMID 31586073]; COPS5 (IntAct/BioGRID) [PMID 21145461]; COQ2 (IntAct/BioGRID) [PMID 29128334]; COX15 (IntAct/BioGRID) [PMID 29128334]; CUL1 (IntAct/BioGRID) [PMID 21145461]; CUL3 (IntAct/BioGRID) [PMID 21145461]; CUL4B (IntAct/BioGRID) [PMID 21145461, 28225217]; DLD (IntAct/BioGRID) [PMID 29128334]; DLST (IntAct/BioGRID) [PMID 29128334]; DNM1L (IntAct/BioGRID) [PMID 29128334]; DYRK2 (BioGRID) [PMID 19287380]; ECI2 (IntAct) [PMID 29426014]; ECT2 (BioGRID) [PMID 31586073]; ESR2 (IntAct) [PMID 21182203]; FDXACB1 (BioGRID) [PMID 22939629]; GABARAP (IntAct) [PMID 20562859]; GABARAPL1 (IntAct) [PMID 20562859]; GABARAPL2 (IntAct) [PMID 20562859].
RBMXL2 interacts with HSD17B10 (IntAct/BioGRID) [PMID 29128334]; KIF14 (BioGRID) [PMID 31586073]; KIF20A (BioGRID) [PMID 31586073]; KIF23 (BioGRID) [PMID 31586073]; LARP7 (BioGRID) [PMID 29845934]; MAP1LC3A (IntAct) [PMID 20562859]; MAP1LC3B (IntAct) [PMID 20562859]; MCM5 (BioGRID) [PMID 25963833]; NFKB1 (IntAct) [PMID 25609649]; PRC1 (BioGRID) [PMID 31586073]; PRKD1 (IntAct/BioGRID) [PMID 31980649]; RABGGTA (BioGRID) [PMID 22939629]; RALA (IntAct/BioGRID) [PMID 30021884]; SOAT1 (IntAct/BioGRID) [PMID 29128334]; TRA2B (HPRD) [PMID 10749975]; TRIM14 (BioGRID) [PMID 29053956]; UQCR11 (BioGRID) [PMID 33961781]; USP14 (BioGRID) [PMID 30425250]; VDAC1 (IntAct/BioGRID) [PMID 29128334]; YBX1 (IntAct) [PMID 23986595].